GO term: deoxynucleoside phosphate kinase activity, ATP as phosphate donor
Species: Gallus gallus
Database: Gene Ontology annotations
Description: Catalysis of the reaction: a 2'-deoxyribonucleoside 5'-phosphate + ATP = a 2'-deoxyribonucleoside 5'-diphosphate + ADP.
Identifier: GO:0047507
Parent terms: is a phosphotransferase activity, phosphate group as acceptor; is a nucleobase-containing compound kinase activity
Child terms with annotated genes: dTMP kinase activity (3); dCMP kinase activity (2); dAMP kinase activity (1)
Aspect: molecular function
Evidence codes: IBA biological aspect of ancestor

Genes annotated directly (1):
- CMPK2 (cytidine/uridine monophosphate kinase 2): enables, IBA

Further genes annotated to more specific terms (5):
A0A8V0XCV0 AK1 AK7 CMPK1 DTYMK
